positive regulation of anoikis
Homo sapiens, Gene Ontology annotations

Any process that activates or increases the frequency, rate or extent of anoikis.

Identifier: GO:2000210
Synonyms: positive regulation of detachment induced cell death; positive regulation of suspension induced apoptosis
Parent terms: is a positive regulation of apoptotic process; is a regulation of anoikis
Regulates: positively regulates anoikis
Aspect: biological process
Evidence codes: IBA biological aspect of ancestor; IEA electronic annotation; IMP mutant phenotype

Genes annotated directly (6):
- BRMS1 (BRMS1 transcriptional repressor and anoikis regulator): involved in, IMP PMID:17000776
- CRYBA1 (crystallin beta A1): involved in, IEA
- MYBBP1A (MYB binding protein 1a): involved in, IMP PMID:23388179
- PTRH2 (peptidyl-tRNA hydrolase 2): involved in, IMP PMID:15006356; IMP (has input TLE1) PMID:22952044; IBA
- SIK1 (salt inducible kinase 1): involved in, IMP PMID:19622832
- TLE5 (TLE family member 5, transcriptional modulator): involved in, IMP PMID:15006356
